glutamate-tRNA ligase activity
Bos taurus, Gene Ontology annotations

Catalysis of the reaction: ATP + L-glutamate + tRNA(Glu) = AMP + diphosphate + L-glutamyl-tRNA(Glu).

Identifier: GO:0004818
Synonyms: glutamyl-tRNA synthetase activity
Parent terms: is a aminoacyl-tRNA ligase activity
Aspect: molecular function
Evidence codes: IBA biological aspect of ancestor; IEA electronic annotation

Genes annotated directly (2):
- EARS2 (glutamyl-tRNA synthetase 2, mitochondrial): enables, IEA; IBA
- EPRS1 (glutamyl-prolyl-tRNA synthetase 1): enables, IEA
